cataract 40
Rattus norvegicus, Rat Genome Database disease ontology annotations

A cataract that has material basis in mutation in the NHS gene on chromosome Xp22.

Identifier: DOID:0110272
Synonyms: CATARACT 40 WITH OR WITHOUT MICROCORNEA; cataract 40, X-linked; Cataract, total congenital with posterior sutural opacities in Heterozygotes; CCT; congenital cataract with microcornea or slight microphthalmia; CTRCT40
Parent terms: is a X-linked monogenic disease; is a microphthalmia; is a cataract
Evidence codes: ISO sequence orthology

Genes annotated directly (1):
- Nhs (NHS actin remodeling regulator): ISO from CTD; ISO from OMIM; ISO from ClinVar PMID:25741868
